Disease: Hereditary butyrylcholinesterase deficiency
Species: Homo sapiens
Database: Orphanet rare diseases and associated genes
Description: Butyrylcholinesterase (BChE) deficiency is a metabolic disorder characterised by prolonged apnoea after the use of certain anaesthetic drugs, including the muscle relaxants succinylcholine or mivacurium and other ester local anaesthetics. The duration of the prolonged apnoea varies significantly depending on the extent of the enzyme deficiency.
Identifier: ORPHA:132
Parent terms: is a Metabolic disease involving other neurotransmitter deficiency

Associated genes (1):
- BCHE (butyrylcholinesterase): disease-causing germline mutation(s), PMID:25054547 PMID:25448037
